Organism: Homo sapiens
Source: miEAA, miRTarBase mature

microRNAs (146):
- hsa-miR-1184
- hsa-miR-1205
- hsa-miR-1207-5p
- hsa-miR-122-5p
- hsa-miR-1267
- hsa-miR-127-5p
- hsa-miR-1285-3p
- hsa-miR-129-5p
- hsa-miR-1298-3p
- hsa-miR-143-5p
- hsa-miR-153-5p
- hsa-miR-15a-5p
- hsa-miR-15b-5p
- hsa-miR-16-5p
- hsa-miR-17-3p
- hsa-miR-188-5p
- hsa-miR-1909-3p
- hsa-miR-1911-3p
- hsa-miR-1914-3p
- hsa-miR-195-5p
- hsa-miR-196a-5p
- hsa-miR-19a-5p
- hsa-miR-19b-1-5p
- hsa-miR-19b-2-5p
- hsa-miR-218-5p
- hsa-miR-221-5p
- hsa-miR-302a-3p
- hsa-miR-302b-3p
- hsa-miR-302c-3p
- hsa-miR-302d-3p
- hsa-miR-302e
- hsa-miR-3135b
- hsa-miR-3138
- hsa-miR-3154
- hsa-miR-3158-5p
- hsa-miR-3173-3p
- hsa-miR-3179
- hsa-miR-3187-5p
- hsa-miR-32-3p
- hsa-miR-3619-3p
- hsa-miR-3652
- hsa-miR-3663-5p
- hsa-miR-367-5p
- hsa-miR-3680-3p
- hsa-miR-372-3p
- hsa-miR-373-3p
- hsa-miR-374b-3p
- hsa-miR-378g
- hsa-miR-3942-5p
- hsa-miR-424-5p
- hsa-miR-4270
- hsa-miR-4271
- hsa-miR-4328
- hsa-miR-4423-5p
- hsa-miR-4430
- hsa-miR-4433b-3p
- hsa-miR-4434
- hsa-miR-4436b-3p
- hsa-miR-4437
- hsa-miR-4441
- hsa-miR-4486
- hsa-miR-4491
- hsa-miR-450b-5p
- hsa-miR-4516
- hsa-miR-4524a-3p
- hsa-miR-4524a-5p
- hsa-miR-4524b-5p
- hsa-miR-4527
- hsa-miR-4533
- hsa-miR-455-3p
- hsa-miR-4632-5p
- hsa-miR-4634
- hsa-miR-4657
- hsa-miR-4659a-5p
- hsa-miR-4659b-5p
- hsa-miR-4674
- hsa-miR-4685-5p
- hsa-miR-4703-5p
- hsa-miR-4725-3p
- hsa-miR-4731-5p
- hsa-miR-4747-5p
- hsa-miR-4763-3p
- hsa-miR-4776-3p
- hsa-miR-4776-5p
- hsa-miR-4779
- hsa-miR-4800-5p
- hsa-miR-497-5p
- hsa-miR-503-5p
- hsa-miR-504-3p
- hsa-miR-507
- hsa-miR-5089-5p
- hsa-miR-5189-5p
- hsa-miR-5194
- hsa-miR-5196-5p
- hsa-miR-520a-3p
- hsa-miR-520b-3p
- hsa-miR-520c-3p
- hsa-miR-520d-3p
- hsa-miR-520e-3p
- hsa-miR-548a-3p
- hsa-miR-548ar-3p
- hsa-miR-548av-3p
- hsa-miR-548az-3p
- hsa-miR-548e-3p
- hsa-miR-548f-3p
- hsa-miR-557
- hsa-miR-5589-5p
- hsa-miR-5590-5p
- hsa-miR-5693
- hsa-miR-5698
- hsa-miR-5703
- hsa-miR-612
- hsa-miR-6131
- hsa-miR-6132
- hsa-miR-619-5p
- hsa-miR-646
- hsa-miR-6499-3p
- hsa-miR-6501-5p
- hsa-miR-6503-5p
- hsa-miR-6506-5p
- hsa-miR-6516-5p
- hsa-miR-6721-5p
- hsa-miR-6722-3p
- hsa-miR-6735-5p
- hsa-miR-6738-5p
- hsa-miR-6754-5p
- hsa-miR-6760-5p
- hsa-miR-6770-5p
- hsa-miR-6780b-5p
- hsa-miR-6783-5p
- hsa-miR-6807-5p
- hsa-miR-6823-5p
- hsa-miR-6836-5p
- hsa-miR-6837-5p
- hsa-miR-6838-5p
- hsa-miR-6843-3p
- hsa-miR-6848-3p
- hsa-miR-6860
- hsa-miR-6878-5p
- hsa-miR-6879-5p
- hsa-miR-6891-5p
- hsa-miR-744-3p
- hsa-miR-7843-3p
- hsa-miR-7843-5p
- hsa-miR-8073
- hsa-miR-922

microRNA set: SBNO1
